Organism: Homo sapiens
Source: ChEA3 tissue library, colon
Content: genes co-expressed with the factor in samples of this tissue

Co-expressed genes (300):
ATOH1, C11orf86, MTCO1P2, ST6GALNAC6, PRR15L, CNKSR1, CRB3, BAK1, FAM3D, FAM177B, TSPAN1, DBNDD2, PRR13, LXN, RNASE1, IL10RB, C9orf152, GPR35, ATP6V0D1, ENTPD8, PGCKA1, SCAMP2, RNF5, COA3, H2AJ,
RAB27A, CCL15-CCL14, PRSS8, TRPT1, PYM1, PPCS, MMP28, FUT6, PPDPF, PRAC1, TMEM120A, MTATP8P1, PRRG2, CBLC, SHD, C1orf210, ZFPL1, RDH5, PYY, TMEM238L, SIRT7, SLC35A4, LAMTOR1, BCL2L14, TXNDC17,
TAPBPL, SMAP1, ANG, PCTP, RPH3AL, GCNT3, CAPN13, PIP4K2C, CYSTM1, TSTD1, B3GNT6, MRPL34, TMBIM4, LYPLA2, MARCHF3, TRIM3, PLPBP, SIDT1, ZNF706, MAPK7, ABHD14B, ACHE, TMEM171, BLOC1S1, BIN3,
MIEN1, ZG16, CDK2AP2, POLD4, TMC4, PRSS3, ACOT8, CHMP6, BCAS1, SUCLG1, MPC1, SLC39A11, ERLN, PIP5K1B, AUP1, ABHD11, TCN2, TTC39A, PEX11B, TMPRSS4, C6orf136, KCTD14, GLOD5, SGSM3, GCG,
NDUFB4, CDA, ITM2C, ZNRF2, BOLA2, CNPPD1, ZCCHC10, IP6K2, MCEE, FAM120AOS, PDSS2, STXBP2, NXPE4, SQOR, SPIB, SLC25A38, CST3, MIF4GD, TMEM98, PHGR1, NDUFA12, CALML4, B3GNT8, SERTAD3, PEX16,
IQSEC2, ZDHHC12, TBC1D10A, FEV, DCAF6, RNF7, GALT, NDUFA7, STX5, PDLIM1, SLPI, OST4, COMMD7, DHRS4L2, RUSC1, MTG1, TRIP4, SLC61A1, SMCO4, TMEM72, C14orf119, ANKS4B, DNAJC17, RAB2A, FKBP1B,
WASH3P, TREX1, SMDT1, CCL28, GNG5, PARP3, RHOC, PLPP6, NDUFA3, HSBP1L1, AC138517.6, RNLS, ABRACL, FA2H, FKBP2, ARF3, RP4-613B23.5, CPTP, COPE, MTCO1P22, PIN4, GSS, EIF4EBP3, S100A10, MKRN2OS,
ALDH2, SIRAL1, LGALS3, CAAP1, MAP1LC3A, YIPF1, SOX30, COG1, MPI, MANSC1, GPR160, OTOP2, AGR3, MICOS10, ATP5PF, CCDC159, BRK1, BAD, NUDT16L2P, SH3BGRL3, AVPI1, CIDEC, C8orf82, TMEM176A, STX19,
AC011513.3, RBKS, ETFRF1, CYP39A1, HOXB13, P2RY2, DPAGT1, REEP4, OARD1, SLC45A3, FAXDC2, RP11-77K12.1, OGDH, YIPF2, CRYBA2, NEU4, RP11-561C5.4, DAD1, CEACAM1, MS4A12, DCAKD, BTD, AP3S2, SYNJ2BP-COX16, CPT2,
COX14, AC104532.2, SMIM19, ANO7L1, GLYCTK, RPP25L, SLC51B, PPP1R14D, PRSS16, UBE2L5, UBALD2, SSH3, NDUFC2-KCTD14, RASD2, RAB11B, FHIP1B, CASP9, CAPG, STARD5, GAL3ST2, MRPL43, PTRHD1, TMEM125, COX17, DHRS4,
ATP23, KGD4, ZBTB7C, TTLL6, BTNL3, PLA2G10, CXCL14, LRRC26, DAO, CIAPIN1, VAMP8, TCTA, RP11-20I23.3, RP11-80H5.5, BBS1, TIMMDC1, TUSC1, DNAJC15, PIN1, FAM162A, COX6C, MTRES1, ISX, ARAF, BOLA3,
TM4SF5, FRMD1, TMSB4XP4, OSGIN1, FMOD, GUCD1, COG4, GORASP1, ABCC11, OXNAD1, NDUFA10, TMEM176B, BFAR, FARS2, SMPDL3A, TECR, JAGN1, TNFSF10, CHCHD5, PNPLA7, RP11-26J3.4, EMC4, SPIN2B, FUT2, SPINK5

Transcription factor: TBX10 (T-box transcription factor 10)
